M16.87
Homo sapiens, BloodGen3 blood transcription modules

Module aggregate: A15
Method: co-expression across 16 blood transcriptome conditions

Genes (23):
- LOC440349
- LOC85390
- RALGPS2 (Ral GEF with PH domain and SH3 binding motif 2)
- RHOT1 (ras homolog family member T1)
- SLC15A2 (solute carrier family 15 member 2)
- LOC644019
- RBM3 (RNA binding motif protein 3)
- FCRL2 (Fc receptor like 2)
- HS.107418
- HS.362932
- HS.436572
- HS.538100
- HS.558485
- HS.571599
- CASP8 (caspase 8)
- ATXN2L (ataxin 2 like)
- LINC00954 (long independently transcribed non-coding RNA 954)
- RMDN1 (regulator of microtubule dynamics 1)
- COA7 (cytochrome c oxidase assembly factor 7)
- LOC642398
- LOC283932
- CDC14A (cell division cycle 14A)
- NR4A2 (nuclear receptor subfamily 4 group A member 2)
